Set: Mitotic cell cycle and chromosome segregation regulators
Species: Homo sapiens
Database: Harmonizome dataset CM4AI U2OS Cell Map Protein Localization Assemblies
Set type: biological term
Association: protein-biological term associations from integrated AP-MS interactions and IF imaging
Measurement: association by data aggregation

Genes (9):
- ZFYVE16 (zinc finger FYVE-type containing 16)
- PMF1-BGLAP (PMF1-BGLAP readthrough)
- SHOC2 (SHOC2 leucine rich repeat scaffold protein)
- PPP1R10 (protein phosphatase 1 regulatory subunit 10)
- CSRNP1 (cysteine and serine rich nuclear protein 1)
- CNST (consortin, connexin sorting protein)
- NUF2 (NUF2 component of NDC80 kinetochore complex)
- KNL1 (kinetochore scaffold 1)
- PPP1R2 (protein phosphatase 1 regulatory inhibitor subunit 2)
